Organism: Danio rerio
Source: FishEnrichr library GO Biological Process 2018
Set type: genes annotated to a Gene Ontology biological process

Genes (16):
- grm4 (glutamate metabotropic receptor 4)
- grm8b (glutamate metabotropic receptor 8b)
- grm1b (glutamate metabotropic receptor 1b)
- grm5a (glutamate metabotropic receptor 5a)
- grm1a (glutamate metabotropic receptor 1a)
- homer1b (homer scaffold protein 1b)
- grm6a (glutamate metabotropic receptor 6a)
- LOC100330028 (homer protein homolog 3)
- grm5b (glutamate metabotropic receptor 5b)
- grm2a (glutamate metabotropic receptor 2a)
- grm8a (glutamate metabotropic receptor 8a)
- grm3 (glutamate metabotropic receptor 3)
- grm2b (glutamate metabotropic receptor 2b)
- grm6b (glutamate metabotropic receptor 6b)
- daglb (diacylglycerol lipase, beta)
- dagla (diacylglycerol lipase, alpha)

Set: G-protein coupled glutamate receptor signaling pathway (GO:0007216)
